Organism: Aspergillus nidulans FGSC A4
Source: Gene Ontology annotations
Aspect: biological process
Evidence codes: IBA biological aspect of ancestor

Genes annotated directly (1):
- ANIA_08765 (putative chitin synthase activator (Chs3)): involved in, IBA

Further genes annotated to more specific terms (20):
- ANIA_01762 (LAMTOR1/MEH1 family protein)
- rhbA (putative GTPase rhbA)
- ANIA_04189 (putative mitogen-activated protein kinase kinase mkkA)
- ANIA_10564 (uncharacterized protein)
- sec13 (GTPase-activating protein SEC13)
- ANIA_04685 (putative RAS small monomeric GTPase (Rsr1))
- ANIA_05815 (aurora family serine/threonine-protein kinase)
- ANIA_08701 (Mtc5p)
- ANIA_03090 (guanine nucleotide-binding protein subunit alpha ganA)
- ANIA_08796 (Rag GTPase GTR1)
- sskA (protein sskA)
- ANIA_04598 (folliculin domain-containing protein)
- cdcA (phosphoprotein phosphatase CDC14)
- ANIA_10756 (TORC2 complex subunit TSC11)
- ANIA_04518 (WD repeat protein)
- rho2 (putative Rho GTPase Rho 2)
- hosA (histone deacetylase HOS2)
- capA (adenylate cyclase-binding protein)
- ANIA_05889 (protein seh1)
- ANIA_00953 (GTR/RAG family Ras-related GTP-binding protein)

GO term: positive regulation of signal transduction
Any process that activates or increases the frequency, rate or extent of signal transduction.
Identifier: GO:0009967
Synonyms: up regulation of signal transduction; up-regulation of signal transduction; upregulation of signal transduction
Parent terms: is a regulation of signal transduction; is a positive regulation of cell communication; is a positive regulation of signaling; is a positive regulation of response to stimulus
Regulates: positively regulates signal transduction
Child terms with annotated genes: positive regulation of intracellular signal transduction (20)
